# pheochromocytoma cell

Organism: Homo sapiens
Source: Harmonizome dataset TISSUES Curated Tissue Protein Expression Evidence Scores
Set type: tissue
Association: protein-tissue associations by integrating evidence from manual literature curation
Measurement: association by literature curation

Pheochromocytoma is a rare tumor that arises from tissue in the adrenal gland. The tumor increases production of adrenaline and noradrenaline, which raises blood pressure and heart rate. (BRENDA Tissue and Enzyme Source Ontology, BTO_0001054)

Genes (37):
RPS18, ITFG1, MAP1LC3B, LRMDA, TIMM10B, NDUFA13, CHMP4A, PSME3IP1, DDC, BCL2L13, CALCB, CALCA, BACE2, TATDN1, JKAMP, PPP2CB, RPS7, GCH1, RAB31, DCTPP1, HDAC8, GTF3C6, VPS35, AK3, CYP20A1,
ADM, LMBRD1, RPS11, SLC18A1, SOSTDC1, MRPL51, MRPL16, EIF2A, MS4A6A, VIP, ACTR6, ERGIC2
